Organism: Danio rerio
Source: FishEnrichr library Phenotype GeneRIF Predicted zscore
Set type: genes predicted for the term from their co-expression with genes already linked to it

Genes (79):
- adgra2 (adhesion G protein-coupled receptor A2)
- aqp3a (aquaporin 3a)
- calcrla (calcitonin receptor like receptor a)
- casp8 (caspase 8, apoptosis-related cysteine peptidase)
- cav1 (caveolin 1)
- cavin1b (caveolae associated protein 1b)
- cd2ap (CD2 associated protein)
- cemip2 (cell migration inducing hyaluronidase 2)
- cers2b (ceramide synthase 2b)
- crabp2b (cellular retinoic acid binding protein 2, b)
- creb3l2 (cAMP responsive element binding protein 3 like 2)
- crispld2 (cysteine rich secretory protein LCCL domain containing 2)
- cxcl18b (chemokine (C-X-C motif) ligand 18b)
- cyp1c1 (cytochrome P450, family 1, subfamily C, polypeptide 1)
- dlx3b (distal-less homeobox 3b)
- dpt (dermatopontin)
- dusp6 (dual specificity phosphatase 6)
- ednraa (endothelin receptor type Aa)
- efemp2a (EGF-like fibulin extracellular matrix protein 2a)
- efnb2b (ephrin B2b)
- egfra (epidermal growth factor receptor a (erythroblastic leukemia viral (v-erb-b) oncogene homolog, avian))
- egr1 (early growth response 1)
- erbb2 (erb-b2 receptor tyrosine kinase 2)
- flncb (filamin C, gamma b (actin binding protein 280))
- fn1b (fibronectin 1b)
- fosab (Fos proto-oncogene, AP-1 transcription factor subunit b)
- fosl2 (FOS like 2, AP-1 transcription factor subunit)
- foxc1b (forkhead box C1b)
- fzd2 (frizzled class receptor 2)
- gata5 (GATA binding protein 5)
- gfpt1 (glutamine--fructose-6-phosphate transaminase 1)
- gna12a (G protein subunit alpha 12a)
- hmox1a (heme oxygenase 1a)
- il6st (interleukin 6 cytokine family signal transduce)
- itga6b (integrin subunit alpha 6b)
- itgav (integrin subunit alpha V)
- itgb1a (integrin subunit beta 1a)
- jdp2b (Jun dimerization protein 2b)
- klf4 (KLF transcription factor 4)
- krt8 (keratin 8)
- lama1 (laminin subunit alpha 1)
- lama5 (laminin subunit alpha 5)
- lamb1a (laminin subunit beta 1a)
- lbx2 (ladybird homeobox 2)
- ltbp3 (latent transforming growth factor beta binding protein 3)
- mespaa (mesoderm posterior aa)
- mmp14b (matrix metallopeptidase 14b (membrane-inserted))
- mmp15b (matrix metallopeptidase 15b)
- mmp2 (matrix metallopeptidase 2)
- mvp (major vault protein)
- myo1cb (myosin Ic, paralog b)
- nrarpa (NOTCH regulated ankyrin repeat protein a)
- ntn2 (netrin 2)
- p4ha2 (procollagen-proline, 2-oxoglutarate 4-dioxygenase (proline 4-hydroxylase), alpha polypeptide 2)
- pdgfrb (platelet-derived growth factor receptor, beta polypeptide)
- piezo1 (piezo type mechanosensitive ion channel component 1 (Er blood group))
- pkd2 (polycystic kidney disease 2)
- plod1a (procollagen-lysine, 2-oxoglutarate 5-dioxygenase 1a)
- ptges (prostaglandin E synthase)
- rap1b (RAP1B, member of RAS oncogene family)
- rock2a (rho-associated, coiled-coil containing protein kinase 2a)
- sdc4 (syndecan 4)
- sec31a (SEC31 homolog A, COPII coat complex component)
- socs3a (suppressor of cytokine signaling 3a)
- spry4 (sprouty homolog 4 (Drosophila))
- stat3 (signal transducer and activator of transcription 3 (acute-phase response factor))
- stat6 (signal transducer and activator of transcription 6, interleukin-4 induced)
- sulf1 (sulfatase 1)
- tbx18 (T-box transcription factor 18)
- tcf21 (transcription factor 21)
- tfap2c (transcription factor AP-2 gamma (activating enhancer binding protein 2 gamma))
- tgfb1a (transforming growth factor, beta 1a)
- timp2a (TIMP metallopeptidase inhibitor 2a)
- tnfrsf1a (tumor necrosis factor receptor superfamily, member 1a)
- urp1 (urotensin-related peptide 1)
- vclb (vinculin b)
- vegfaa (vascular endothelial growth factor Aa)
- wnt3a (wingless-type MMTV integration site family, member 3A)
- wnt5b (wingless-type MMTV integration site family, member 5b)

Set: pronephric proximal convoluted tubule
